Organism: Homo sapiens
Source: miEAA, miRTarBase mature

microRNAs (8):
hsa-miR-766-5p hsa-miR-765 hsa-let-7b-5p hsa-miR-6880-5p hsa-miR-4785 hsa-miR-7154-3p hsa-miR-6894-5p hsa-miR-7847-3p

microRNA set: DBNDD2
